Organism: Bos taurus
Source: Gene Ontology annotations
Aspect: cellular component
Evidence codes: IEA electronic annotation

Genes annotated directly (1):
- GSN (gelsolin): located in, IEA

GO term: actin cap
Polarized accumulation of cytoskeletal proteins (including F-actin) and regulatory proteins in a cell. An example of this is the actin cap found in Saccharomyces cerevisiae.
Identifier: GO:0030478
Parent terms: is a cellular anatomical structure; part of cortical actin cytoskeleton
